Organism: Homo sapiens
Source: miEAA, miRTarBase mature

microRNAs (1):
- hsa-miR-335-5p

microRNA set: LTC4S
